crossover junction DNA endonuclease activity
Pseudomonas aeruginosa PAO1, Gene Ontology annotations

Catalysis of the endonucleolytic cleavage at a junction such as a reciprocal single-stranded crossover between two homologous DNA duplexes (Holliday junction).

Identifier: GO:0008821
Synonyms: crossover junction endodeoxyribonuclease activity; crossover junction endoribonuclease activity; endodeoxyribonuclease RUS activity
Parent terms: is a DNA endonuclease activity, producing 3'-phosphomonoesters
Aspect: molecular function
Evidence codes: EXP inferred from experiment; IEA electronic annotation

Genes annotated directly (1):
- ruvC (crossover junction endodeoxyribonuclease RuvC): enables, EXP PMID:32085896; IEA
